# [acyl-carrier-protein] S-malonyltransferase activity (GO:0004314)

Organism: Rattus norvegicus
Source: miEAA, GO Annotations indirect mature

microRNAs (1):
- rno-miR-122-5p
